Organism: Mus musculus
Source: miEAA, miRPathDB GO Biological process mature

microRNAs (2):
mmu-miR-875-5p, mmu-miR-3074-1-3p

microRNA set: positive regulation of synaptic transmission
